Disease: limbic encephalitis
Species: Rattus norvegicus
Database: Rat Genome Database disease ontology annotations
Description: An encephalitis that is characterized by subacute onset of short-term memory deficits, seizures or psychiatric symptoms located in the medial temporal lobes.
Identifier: DOID:0080741
Synonyms: autoimmune limbic encephalitis; paraneoplastic limbic encephalitis
Parent terms: is a autoimmune disease of central nervous system; is a primary immunodeficiency disease; is a Central Nervous System Viral Diseases; is a Nervous System Paraneoplastic Syndromes; is a encephalitis
Evidence codes: ISO sequence orthology

Genes annotated directly (1):
- Ndufa8 (NADH:ubiquinone oxidoreductase subunit A8): ISO from OMIM; ISO from ClinVar PMID:25741868
